# regulation of oxidative phosphorylation

Organism: Rattus norvegicus
Source: Gene Ontology annotations
Aspect: biological process
Evidence codes: IEA electronic annotation; IMP mutant phenotype; ISO sequence orthology; ISS sequence or structural similarity

Any process that modulates the frequency, rate or extent of the chemical reactions and pathways resulting in the phosphorylation of ADP to ATP that accompanies the oxidation of a metabolite through the operation of the respiratory chain. Oxidation of compounds establishes a proton gradient across the membrane, providing the energy for ATP synthesis.

Genes annotated directly (12):
- Abcd1 (ATP binding cassette subfamily D member 1): involved in, ISO
- Ak4 (adenylate kinase 4): involved in, ISS; ISO
- Atp7a (ATPase copper transporting alpha): acts upstream of or within, ISO
- Macroh2a1 (macroH2A.1 histone): involved in, IEA; ISO
- Myc (MYC proto-oncogene, bHLH transcription factor): involved in, IMP PMID:22629444
- Pink1 (PTEN induced kinase 1): involved in, IEA; ISO
- Shmt2 (serine hydroxymethyltransferase 2): involved in, ISO
- Slc25a23 (solute carrier family 25 member 23): acts upstream of or within, ISO
- Slc25a33 (solute carrier family 25 member 33): involved in, ISO
- Tefm (transcription elongation factor, mitochondrial): involved in, IEA; ISO
- Tmem135 (transmembrane protein 135): acts upstream of or within, ISO
- Uqcc2 (ubiquinol-cytochrome c reductase complex assembly factor 2): involved in, ISS; ISO

Further genes annotated to more specific terms (16):
Ppif, Nupr1, Sirt3, Myog, Pde2a, Tnf, Etfrf1, Rhoa, Apoc3, Vcp, Fmc1, Coxfa4l2, Dnajc15, Actn3, Mir210, Mlxipl

Identifier: GO:0002082
Synonyms: OXPHOS
Parent terms: is a regulation of aerobic respiration
Regulates: regulates oxidative phosphorylation
Child terms with annotated genes: negative regulation of oxidative phosphorylation (12); positive regulation of oxidative phosphorylation (5)
